# dolichyl monophosphate biosynthetic process

Organism: Nakaseomyces glabratus CBS 138
Source: Gene Ontology annotations
Aspect: biological process
Evidence codes: IEA electronic annotation

The chemical reactions and pathways resulting in the formation of dolichyl monophosphate, a phosphorylated dolichol derivative.

Genes annotated directly (1):
- CAGL0I03894g: acts upstream of or within, IEA

Identifier: GO:0043048
Synonyms: dolichyl monophosphate anabolism; dolichyl monophosphate biosynthesis; dolichyl monophosphate formation; dolichyl monophosphate synthesis
Parent terms: is a phospholipid biosynthetic process
